Set: PMC6850886-elife-50416-supp3.xlsx-HA PPM1H 11TMT IP-List Of Proteins Identified From 11Plex TMT HA-PPM1H-D288A LRRK2-R1441G Wt-PPM1H LRRK2 R1441G HA Empty LRRK2
Species: Homo sapiens
Database: Enrichr library Rummagene kinases
Study: PMC6850886
Set type: gene sets mined from supplementary tables of open-access papers
Resource: https://rummagene.com/

Genes (999):
PLK1, TMEM126A, HCCS, PRPF8, DRG1, ACSL3, SND1, OPA1, ANAPC7, AGK, CTPS1, NDUFA10, MTFP1, SF3B3, ITGB6, CCT6A, ARPC4, CLTC, MTHFD2, XAB2, UCHL5, DNAJA2, SKIC8, ATAD3B, HECTD1,
SLC25A1, NCDN, NAPA, RPS28, RPL13, TRIM28, TUBB6, PREP, GEMIN4, SF3A3, RAN, OSBPL9, STOML2, RPL7A, DNAAF5, PSMD3, COX6C, XPOT, RFC4, RPS15A, RPS24, PSME3, RPL19, QKI, LMF2,
ATP5MG, EIF3B, RPS3, SMARCA4, PSMD4, HSPA4, SMC4, DDRGK1, COPZ1, MBLAC2, RPL8, CIP2A, SLC1A5, GPD2, STT3A, SPCS2, SRPRB, RPS29, RPL38, PGK1, NDUFS7, MDN1, RPL6, EEF2, TKT,
NKRF, COQ8A, ARFIP1, TAF15, TFAM, NDUFA9, DHCR24, HNRNPCL4, SEC23B, RPS16, SFPQ, SNX2, PSMC4, COPS8, EIF3E, TSPO, TMED10, ERH, COX4I1, IMMT, RPL7, SEH1L, NDUFB5, XRCC5, LMAN2,
RPL34, SNRPD3, NASP, NTPCR, NUP160, MOCS3, TBCA, TUBGCP2, SDHB, FKBP4, ENY2, HAX1, PSME1, AIP, TPM3, HNRNPU, SLC27A4, TCP1, RPAP1, SMN1, TUBB2B, CUL2, TUFM, PELP1, PEX11B,
RPN1, NCAPH, CCT2, RPS14, SRP9, DSP, ASPH, FBXO3, ARFGAP1, RAB10, MBNL1, NAT10, LDHA, COPB1, TIMM50, BAG4, HNRNPCL2, RPS12, CARM1, SMARCB1, SF3A1, THRAP3, SEC31A, RPL15, NEK9,
XPO1, DYNC1LI1, TNRC6C, FANCI, COG6, CYB5R3, PRDX3, EXOC8, RBM26, CNP, PRKDC, RNF20, YLPM1, NUP93, RTCB, COX7C, GTF2B, ARL1, HK2, RPL9, HSPD1, SHMT2, BRAT1, ATP5IF1, PSMD13,
AQR, ATP5PO, NEFM, ABCD3, MAGED2, DPYSL2, SMC1A, SRSF3, RO60, ANKRD17, FARSB, XPO5, MTA2, RPL27, LTN1, TMED9, PDXDC1, PSMD6, UBE2C, NDUFB4, FAM168A, PSMA4, SCAMP1, IDH2, LDHB,
PPP2R5E, ADSS2, RAVER1, YWHAQ, COPA, RPS3A, SURF4, SPTLC1, TXN, HSPBP1, CALR, TIA1, NUP205, HNRNPL, ACTR2, TLN1, SNU13, ZNF207, PRRC2C, FUBP1, ELOC, HUWE1, RAF1, PREB, TRMT112,
CPSF6, PRPF6, SEC13, FKBP8, COPG1, AGPS, PTPN1, NID2, UPF1, HDAC2, CNBP, ALDH3A2, GTF3C4, CAD, CDC23, ATIC, DDX5, DDX17, SLC16A1, DHX15, U2SURP, PFKP, DSTN, MRPS31, PGD,
EXOC6, ATP5MGL, ATP13A1, SDHA, PHB1, GNB2, RRP1B, PDIA6, PPHLN1, SCYL1, ADGRL2, MRPS9, YTHDF2, MYL6, CFL1, CNOT3, TF, PA2G4, TANC2, EEF1D, YWHAB, TELO2, EPRS1, BZW2, MYBBP1A,
RAB5C, SPTBN1, RBM14, TTN, ADAR, AGPAT4, PGAM1, ETFA, DHTKD1, PTBP1, USP5, HNRNPA2B1, SLC25A12, RPL18A, CSTF3, CSTF1, IKBIP, HSPH1, PSMA6, PRPF40A, DEGS1, S100A11, EIF6, IRAK1, DNAJA1,
SCAMP4, TPD52L2, EIF2B4, HNRNPD, UQCRB, NDUFAF4, SLC30A7, CKAP2, EPPK1, CS, CD99, HSPA8, NSUN2, MAGT1, RFC2, TARDBP, COX5A, MYCBP, HNRNPH1, NUP88, SF3B2, UQCRC2, CDKAL1, IGF2R, DDB1,
ABCE1, AGTPBP1, SAE1, SUN1, PSMD9, TMED7, ETFB, NDUFS2, IRS4, BAG2, UGGT1, TOR1AIP1, CISD2, SSR4, RPL17, MOB4, CAND1, HSDL1, GPATCH4, PDIA3, GCN1, ZMPSTE24, MCM5, RDH14, SUGT1,
SLC25A13, CSTF2, PSMA1, BCLAF1, ILF3, FBL, DHX9, NCAPD2, TSN, ARCN1, TRAP1, KPNA2, P4HB, LMNB2, VDAC3, SCCPDH, CCDC47, NONO, GOLGB1, AFG3L2, MIA3, RFC3, RUVBL1, NOP58, STX7,
RFC1, UBR4, RAP1A, LRRK2, GART, MCM7, PDHA1, CDC42, ARAF, TAMM41, LMNA, DPYSL3, PRPF4, GLMN, SLFN11, ATP5F1B, IPO13, AHCY, TRABD, FASTKD4, PSMC3, RPS6, PPP2R2A, LMNB1, PGRMC1,
HNRNPCL1, SPTLC2, ATP5ME, ATP2A2, HSP90B2P, CPSF1, EIF3M, MTDH, RAB8A, ENO1, ALDOA, PPIA, COPS4, SRM, USP10, RBM39, GAK, SMARCE1, TNRC6B, ZW10, AIMP2, DNM2, VCL, EMC2, DNAJA3,
NCLN, ATP5F1C, COX5B, ZC3HAV1, PLIN3, PHB2, SMARCD2, RPL22, KTN1, RPS5, TFRC, TRIP11, SSR3, MKI67, IPO8, ATXN2L, RPL32, SNRNP70, ACTL6A, AP3D1, SCAMP2, KPNB1, GMPS, TUBA1C, PCBP1,
SRP14, ERP44, RPS20, ALG1L2, OSBPL3, NUP62, EMC7, CCNB1, SRPRA, YME1L1, VAPA, SEC23A, PLS3, ADRM1, DLST, DPY30, AKAP8, GEMIN5, TMX1, ARFIP2, ARMC6, USP7, SNX9, GOLIM4, SLC38A2,
STRAP, MIOS, NUP54, CELF1, POR, SCAMP3, PDXDC2P, MTHFD1, HACD3, ILF2, REEP5, AKAP12, RPL30, RPL29, ATAD3C, SNRNP200, VDAC1, BOLA2, PUM1, VARS1, XRN2, MAP7D1, ATP5PD, MON2, PSMD2,
RPL11, FUS, VIM, COG5, EIF2B2, SFXN1, ATP5F1D, PSMD1, PSMD11, COX6B1, PSMA5, DNAJC11, PHGDH, EIF2B3, COMT, RHOT1, EWSR1, RAB13, CDK1, RAB35, RPL28, RPL18, RTRAF, EIF3I, SON,
TTC4, KIF11, RUVBL2, YWHAG, SNRPF, MAT2A, LYPLA2, RAB2A, TIMM17B, ELP1, CLTA, RCC2, TIMM17A, MATR3, RPS13, NAP1L1, ACACB, DARS1, GANAB, TECR, DNAH1, PRPF19, RAD50, CUL3, HNRNPC,
RPL4, XPO7, TRIP13, ATP6V1A, EEF1B2, STRN, DDX21, FAR1, RARS1, SRP68, RRBP1, FASN, EXOSC4, SH3GLB2, SFXN4, PPM1J, RPSA2, NCAPG, VPS52, PSMB5, ARHGDIA, USO1, ACTR3, PABPC4, EMD,
SACM1L, MCM6, GRN, ENO3, RANGAP1, DNAH8, AIMP1, RPS9, FAF2, RBBP7, SKP1, KIF5B, FASTKD5, XXYLT1, HSP90B1, CCT8, EIF3D, UQCRHL, CUL4B, SEC22B, RALGAPA1, PPP2R1A, SGPL1, SCFD1, PRDX2,
VCP, CCT7, VAPB, ERP29, FLNA, ACACA, BSG, SYNE1, EXOC5, MCU, SLC25A10, SMARCC2, GPS1, AHNAK, EDC4, TRAPPC3, LRPPRC, DCTN2, PDCD6, ATAD3A, NUP214, YAE1, DDX39B, NUCLEOLIN, IPO7,
CCT4, PRC1, RPL13A, LANCL1, CCT3, PSMB4, UMPS, TMPO, NDUFA5, TCERG1, NUP85, EFTUD2, IMPDH2, ESYT1, XRCC6, RPL21, YWHAH, LUC7L2, POLE3, ATP5PF, TMEM115, RPL24, NCAPD3, HNRNPR, YWHAE,
NCAPG2, PLBD2, COX7A2, STUB1, RANBP1, HSD17B12, RPL5, PGAM5, PTPRF, RPS10, GNB1, SRRM2, HNRNPF, PCMT1, YWHAZ, CKB, DDX20, UBA1, PDCD6IP, NUP153, NUMA1, LARP1, PEF1, RPL36, CALM1,
PRDX1, PKM, RPLP2, MCM3, ATP2C1, PCLO, MORC3, UBA5, CHCHD3, TSPYL1, CD44, HNRNPK, PKP3, RABL3, LBR, SEC62, RPL23, PFKL, RPSA, SEC16A, RPL35A, RAE1, PSMC5, RPS19, COXFA4,
BUB3, DPM3, COPE, CANX, SLC25A11, MICOS13, STIP1, CSE1L, SYNJ2BP, HAT1, APRT, DCTPP1, AGO2, ANKFY1, HMOX2, CKAP5, SLC3A2, CNOT1, TPR, UBE3C, NDUFV1, MRPL11, KARS1, MTCH2, EIF4G1,
WDR18, PSMD7, RPS25, GTF3C3, MTOR, ANAPC1, PSMD12, STX5, VPS18, NSF, HSP90AB3P, PLEC, IQGAP1, LMAN1, UBAP2L, EIF2B5, RAB7A, RUSC2, HNRNPH3, HSP90AA4P, PELO, ASNS, COX7A2P2, PCNA, TMED7-TICAM2,
SGTA, TMEM11, RAB21, BCAP31, TPI1, MRPL18, ALG1, RTN4, DDX46, RFC5, SEC63, PPM1G, HSPA9, DNM1L, TNPO3, LAS1L, AGO3, RCN2, RAB5B, RBM14-RBM4, PNN, FDFT1, DNAJC7, TUBB, BAX,
SMARCC1, NOP9, HSDL2, IPO5, NUP210, DHCR7, ARID1A, TIMM29, SLC25A24, TMEM38B, TPP2, PPP5C, SLC25A19, PRPF3, NSD1, EIF3A, MRPS7, TRIM21, RACK1, USP9X, GADD45GIP1, RPS8, PSMD14, RPS23, CEP290,
DENND2B, RAB1C, RAB1B, SKIC2, PRDX5, PARP1, CSTF2T, FUBP3, PRMT5, RPL27A, EIF3F, COPB2, NDUFS8, UNC45A, CCT5, SLC25A5, NDUFAF3, TIMM44, UFL1, NUBP2, CHTOP, SLC2A1, RPS7, TSPYL6, UBR2,
PSMC2, HSPA1A, RPS11, NME3, CKAP4, FARSA, FXR1, LAMP1, MFF, SRP72, RPL31, CDC42EP1, NDUFB10, TBC1D15, PPM1B, ACO2, MSH6, MRPL47, NDUFAF2, UQCRC1, MYH9, RPL14, EIF3L, DNAJB11, HACL2,
RPL23A, STAT1, NDC1, SPTBN2, DPM1, OCIAD1, EXOC4, RRP12, NDUFS3, ACLY, RAB5A, SF1, HNRNPH2, NOP56, ATP1B3, VAC14, CDC5L, IARS1, MRPS30, NUP188, RAB1A, YIPF5, IPO4, NPM1, TNRC6A,
IPO9, CUL5, HELLS, PRKAR2A, RPS2, RIF1, AP2S1, COQ8B, ITGB1, GLO1, PUF60, MSH2, NBEAL1, LPCAT1, GNL3, RBM25, HADHA, GTF2I, SLFN13, SYNE2, VDAC2, SERBP1, RPS18, LRBA, UQCRH,
GNAI3, NNT, OLFML3, EIF4G2, SEC23IP, KHSRP, GMFB, PAICS, NUP155, SMC2, STRN3, PRAF2, RPL10A, RCN1, CHP1, RPN2, HADHB, PPT1, HSP90AA1, SYNCRIP, POLR2B, SMPD4, SPC24, SF3B1, HSPA5,
ATP1A1, SLC25A3, EEF1G, PGAM4, HDLBP, TARS2, HSP90AB1, TP53, SCO2, RNF40, MRPL12, DHRS7, TBL2, ATAD1, SLIRP, HNRNPM, PSMC1, RANBP2, GAPVD1, ABCC4, DDX1, RPL12, ATP5MK, AAAS, RHOA,
TFG, RPS15, HOOK3, LGALS3BP, PPM1H, UBTF, RPL3, BOLA2B, LRRC59, GAPDH, AKAP8L, PSMC6, TNPO1, HSD17B4, DDOST, NUP133, ATP6V1H, C1QBP, MRPL3, SMC3, SMN2, GIGYF2, RDH11, NUDC, TTC27,
TCOF1, LETM1, DYNC1H1, SH3GLB1, COA3, SPAG9, RAB14, AHSA1, ECPAS, MLST8, RMDN3, CBX3, TOMM40, HNRNPUL1, SLC25A22, CUX1, SPART, GNL2, NSDHL, ATP5F1A, LUC7L3, RAB8B, MTX2, PARK7
